NCIH1373
Homo sapiens, Harmonizome dataset DepMap CRISPR Gene Dependency

Lung Adenocarcinoma cell line (Cancer Dependency Map)

Link: https://depmap.org/portal/cell_line/ACH-000845
Set type: cell line
Association: gene-cell line associations by sensitivity of cell line to gene knockdown
Measurement: relative cell proliferation

Genes (531):
COL15A1, CAVIN4, CRNN, AMBP, DGKA, SEL1L3, LALBA, CSMD2, SSC4D, AJUBA, KCTD17, ERI3, MYEF2, DISP2, MSANTD3, TAL2, EMP2, IGSF8, CNGB3, GALNT6, KRTAP8-1, FITM1, SLC26A7, LY6G6C, IL17F,
PRR4, NKX2-1, IAPP, NDNF, IKZF4, DCLK2, SPATS2, HLA-DRA, PRPH2, LDB3, UROC1, HES6, BBS9, OR4D6, TXNDC8, HSPA1L, ZNF618, SERPINE2, ALDOB, LIMA1, NFE2, CDKN2AIP, BSPRY, SHISA3, TLK1,
RNF121, NHEJ1, PCSK1N, FGF10, MDGA1, BPIFB3, FBXO40, SLCO1B3, OR10AD1, PRKD1, SLCO1A2, STK38L, MAP2, KCTD8, ARMC12, TMEM252, MSH5, RNASE1, KRT71, PDX1, MRGPRX2, CAPNS2, HOXC11, PKP2, BNIP5,
GPRIN3, ST6GALNAC3, DUSP29, RALGAPA1, CTNNA3, OR6C2, PRPH, NPL, ILDR2, ZSWIM5, TM7SF3, EDA2R, HTR1F, LRFN2, OR13A1, PSME2, PFKL, EIF4E3, GJB4, DBI, HPDL, SLC16A3, RELL1, MT1A, PPP1R1C,
RTN2, MLLT1, SLC35A5, PROB1, DHRS2, PRKAG1, KRTAP15-1, SLC25A2, GJA5, ARID5B, PLA2G4E, EMD, ARHGEF40, SV2A, POU6F1, ZNF536, H1-7, PROK2, GABBR2, ACVRL1, TRIM3, UNC45B, C2orf78, SH3TC2, KCNJ8,
HIVEP3, ZNF233, EOLA1, C2orf66, ACTL7B, ZNF283, RBP3, ADCK5, AZIN2, FOXB2, MPP3, GZMH, HTR1B, SPINT1, DTD2, NLN, PIP5K1B, RNASE10, KRT84, TRAK2, MKRN3, GPSM3, WNT16, C9orf43, MEGF10,
OR4E2, TSPAN11, SELENBP1, METTL22, TMOD4, NTAN1, ATP6V1G2, PIGL, BCL2L11, KANK2, SALL2, RTKN, MS4A8, OR4C15, YPEL2, RYR3, KANK4, CYP26B1, ZFPM2, BICD1, PRSS50, ZNF490, FBN1, CARMIL3, APBB2,
GFAP, KRTAP19-7, ATP6V1B1, PSME3IP1, FAM117A, IL36A, ZNF396, PUS7L, JPH4, MYL9, TTR, RNASE9, DRD5, CHD1, TRIM42, ATG4B, DDX43, SLC35G3, GABRG1, ALDH1L1, SLC2A13, CLPTM1, FAM185A, TAC1, NDRG2,
PLAAT4, CDHR3, ANKRD35, CA3, KRT86, DRC2, ACTL7A, RNF212B, BOLA1, ACOT4, MC2R, YIPF6, TM4SF18, MMP2, CHRM1, KRT5, KCNN1, TLE1, SGSM1, CSAD, EDDM3A, PSORS1C1, KIAA0513, ADAMTSL4, ZNF451,
B3GNT2, IQCF1, PCDHB4, BAD, EPHA4, COL13A1, TRIP6, CXCL9, PPIG, EPB41L5, VSIG4, ZBTB12, CMTM5, SLC7A14, SPAG17, HDC, FOXN4, ECM1, THTPA, RMDN1, KRTAP19-8, STXBP5L, GADD45G, GSG1L, OCA2,
SERPINE3, SLC1A5, PHLDB2, ARAP3, AP1S1, YIPF3, ARAP1, RAB30, CPNE6, CFAP95, PPT1, GAS1, TSKS, TBC1D2, PIMREG, CNKSR2, TSC1, SETD9, CNGB1, RNF43, WDPCP, TTBK1, RAB2B, TACR1, POU5F1,
C6orf15, PPP1R3E, HDGF, TANK, PCDHB7, BSND, TMC1, KLK3, STXBP6, WDR31, USP50, TFAP2E, PTPDC1, GATD3, SEMA3D, TIAL1, C1orf52, PKIA, IFT27, PPP3R2, MSN, CETP, ST6GAL2, IL24, GRIN3A,
DGAT2L6, SAP25, CYTH2, CHGB, EPN2, QPRT, MRGPRE, PPP2R2B, ETV7, DIRAS3, TRPM2, CYP4B1, KCTD1, ALDH1A1, OR10J5, ROR2, ASB8, RNASE11, FAIM2, CYP4X1, GRID1, NR4A3, DIRAS2, HPCAL4, OR13C8,
GUSB, GLP2R, UPB1, KAT6B, SLCO1C1, PSMF1, SHMT1, CDV3, RBM12, DPP3, S100G, CFL2, SPRYD3, SPINT2, TNIK, CCM2L, FAM114A2, ST3GAL1, GBP3, ASTL, GSTA3, PGLYRP3, CYP19A1, RORB, FGF9,
FMN1, CLNK, SNX4, ABCC9, SCN8A, PRR11, OR4K2, PODXL2, TSSK4, OR6C3, GDAP1, SEZ6L, KIF2B, TXNIP, LTB4R2, RAD54B, INSM2, SLC51B, BCDIN3D, MOV10, C16orf54, VAPA, AAK1, SLC4A9, MEP1A,
RAB42, DIO1, C2orf42, SQOR, IKBKE, WDR87, KBTBD12, SYT10, SPX, C1orf87, TSC2, RASGRP1, CLVS2, TTLL9, GPATCH8, SLC22A9, NIPAL3, TSC22D3, INS, TMPRSS12, SLMAP, TBATA, IER3, KLF8, DEPDC1,
CRYBB3, OR2B6, OGDHL, DNAI3, PRDX6, EPS8L3, GCC1, TFPT, LYLDT1, CCER2, DEFB131A, LTB4R, ZFHX2, FGFR1OP2, CCDC81, WHRN, SLC23A1, TPM2, EGR4, PTPN12, CGN, GUCY1A1, LACTB2, IL25, PTGER3,
TSPOAP1, C1QTNF6, ATG3, LRRC10B, NNAT, PRICKLE2, CUEDC2, MBD5, TSPO2, KY, VDAC2, KLHL1, OR11H6, DAB1, ETNPPL, BAHD1, LRRTM3, MPO, OR9K2, RPE65, GYS2, IFT88, ENTPD6, C1orf210, RNASE12,
ZSCAN20, ARMC10, COL6A2, DOK1, HOXC4, TMEM214, GAB2, PCDHGA11, PAX2, OCM2, HADHA, MPV17, CWH43, BRPF1, TROAP, EPHA3, NOTCH4, SHF, PLEKHA8, WNT10A, HOXD9, ZNF169, HLA-DMA, SPINK13, NKX2-8,
SAMD12, RFX5, HOXC10, CCDC184, VGLL2, EEF1E1, GABRA5, UCHL5, OPN5, SLC16A14, CRH, ASIC5, LGI2, DPYSL3, IFNGR2, SLCO1B1, PCSK2, C1orf216, SVEP1, TAMALIN, GBP4, CHCHD6, EIF3L, DNPEP, DNASE1L3,
KCTD7, SIL1, ABCA1, ENTHD1, DNAJC5B, NFKBIA, CYRIB, TIMM17A, EPX, LRRC56, CACNB3, DDX19A, CLDN17, ADAM11, KEAP1, TPTE2, ACOX1, PTPRG, MROH7, NODAL, NKAIN2, BRD7, GCKR, LAMB1, PLPPR2,
PF4, ZBTB47, KLHL33, RARG, CFAP92, ABCB1
